# GO0019222 regulation of metabolic process

Organism: Mus musculus
Source: miEAA, miRWalk GO mature

microRNAs (15):
mmu-let-7d-5p, mmu-miR-124-3p, mmu-miR-149-5p, mmu-miR-15a-5p, mmu-miR-181a-5p, mmu-miR-206-3p, mmu-miR-223-3p, mmu-miR-30a-5p, mmu-miR-30d-5p, mmu-miR-324-3p, mmu-miR-340-5p, mmu-miR-34b-5p, mmu-miR-381-3p, mmu-miR-495-3p, mmu-miR-7b-5p
